Organism: Homo sapiens
Source: Enrichr library Elsevier Pathway Collection
Set type: genes taking part in a curated pathway
Resource: http://www.transgene.ru/disease-pathways/

Genes (49):
AKT1 CCL2 CREB1 CRH CRHR1 CXCL12 CXCL8 CXCR4 F2 F2R FOS GNAS IL13 IL1A IL1R1 IL1RAP IL33 IL33R IL6 IRAK1 IRAK4 JAK1 JAK2 JAK3 KIT
KITLG MAP2K3 MAP2K6 MAP3K1 MAP3K5 MAP3K7 MAPK14 MYD88 NFKBIA NOS2 PDPK1 PTPN11 RAC1 SRC STAT1 STAT3 STAT5A TNF TNFRSF8 TNFSF8 TRAF2 TRAF6 TYK2 VEGFA

Gene list: Mast-Cell Activation without Degranulation
